GO term: SH3 domain binding
Species: Xenopus tropicalis
Database: Gene Ontology annotations
Description: Binding to a SH3 domain (Src homology 3) of a protein, small protein modules containing approximately 50 amino acid residues found in a great variety of intracellular or membrane-associated proteins.
Identifier: GO:0017124
Parent terms: is a protein domain specific binding
Aspect: molecular function
Evidence codes: IEA electronic annotation

Genes annotated directly (3):
- vasp (vasodilator stimulated phosphoprotein): enables, IEA
- sh3bp5 (SH3-domain binding protein 5): enables, IEA
- evl (Enah/Vasp-like): enables, IEA
